# NCIH1563

Organism: Homo sapiens
Source: Harmonizome dataset CCLE Cell Line Gene CNV Profiles
Set type: cell line
Association: gene-cell line associations by copy number variation of gene across cell lines
Measurement: copy number variation by microarray

disease: adenocarcinoma; non-small cell lung cancer (Cell Line Ontology, CLO_0008000)

High copy number (816):
SLFN5, CCL1, CCT6B, SLFN12, UNC45B, SLFN12L, CCL13, CCL11, SLFN11, SLFN13, FNDC8, SLC35G3, CCL8, RAD51D, ZNF830, TMEM132E-DT, TMEM132E, NLE1, CCL7, SGSM3, IRX1, LINC01020, ICE1, ADAMTS16, TBC1D3H,
LIG3, RAD51L3-RFFL, RFFL, ATPSCKMT, LOC285692, CCT5, MARCHF6, CMBL, DAP, ANKRD33B, ROPN1L, MRTFA, SLFN14, PEX12, SNORD7, GAS2L2, PGBDF, RASL10B, MMP28, AP2B1, CCL5, RDM1, LYZL6, CCL16, CCL23,
CCL15, TAF15, CCL14, CCL18, CCL15-CCL14, CCL3, HEATR9, CCL4, ZNHIT3, HSD17B1, MLX, COASY, PSMC3IP, PLEKHH3, CCR10, TUBG2, TUBG1, RETREG3, RGS5, NBR2, LINC01019, LHFPL2, SCAMP1, AP3B1, DHRS11,
MRM1, PIGW, GGNBP2, SPACA5, SPACA5B, LHX1, MYO19, NAGLU, KRTAP4-9, CNTD1, COA3, WNK4, VPS25, RAMP2, RAMP2-AS1, CNTNAP1, CCL2, LINC00671, G6PC1, AOC4P, BECN1, AOC3, AOC2, RPL27, VAT1,
RND2, RUNDC1, PTGES3L-AARSD1, AARSD1, PSME3, IFI35, PTGES3L, SUZ12, KCTD12, HLA-DQB1, KRT39, KRT23, CCDC200, TMEM106A, KRTAP3-1, KRTAP3-2, KRT40, KRTAP3-3, KRTAP1-5, KRTAP1-3, KRTAP1-1, KRTAP2-3, KRTAP2-2, KRTAP2-4, KRTAP2-1,
MIR5010, NBR1, CTAGE11P, KRTAP4-8, KRTAP4-7, LINC00381, MUC4, ATP6V0A1, KRTAP4-6, KRTAP4-1, KRTAP4-3, KRTAP4-2, KRTAP4-5, KRTAP4-4, KRTAP9-1, KRTAP4-12, KRTAP4-11, MIR4725, MIR193A, MIR365B, KRTAP9-4, KRTAP9-9, EZH1, SH3GL1P1, UTP6,
LRRC37B, KRT20, ENC1, SLITRK1, UCHL3, LMO7DN, LINC00347, ZNF366, LMO7, TBC1D4, RNU6-69P, MIR4804, CDK5R1, SLITRK6, TNPO1, MRPL45P2, MIR4803, MAP1B, PTCD2, MRPS27, DHX58, RAB5C, KAT2A, HSPB9, HCRT,
KCNH4, GHDC, NKIRAS2, CNP, DNAJC7, BORA, MZT1, DIS3, AGGF1, ZBED3, SNORA47, CRHBP, LINC00333, AATF, MIR2909, C17orf78, BDP1, GJD3, MIR4724, RAB11FIP4, ARGFXP2, TNS4, STAT5B, STAT5A, COPRS,
PMCHL2, EVI2A, GFM2, NSA2, PIBF1, LINC00351, PSMD11, BTF3, FOXD1, F2R, S100Z, NCRUPAR, F2RL2, RAP2A, CTNND2, MBNL2, PCCA-AS1, TMTC4, ZNF385C, GCNT4, EFCAB13, ZBED3-AS1, OTP, TBCA, MCCC2,
RHOT1, WDR41, PDE8B, TOP2A, MIR5089, RPRML, WNT3, WNT9B, GOSR2, CARTPT, KRT10-AS1, KRT12, KRT10, IGFBP4, FAM169A, TNRC6B, GGACT, KRTAP9-2, DUSP14, TADA2A, STAT3, CAVIN1, MIR632, ZNF207, ANKRA2,
UTP15, TMEM174, TMEM98, TMEM171, F2RL1, POC5, NF1, KLF12, RNF113B, POLK, MIR3170, ZIC2, ZIC5, ADSL, PCCA, ODAD4, KRT9, KRT14, TBKBP1, TBX21, KPNB1, COMMD6, NPEPPS, ITGB3, ANKRD31,
HMGCR, KRT28, KRT25, KRT26, KRT27, KRT222, KRT24, DDX52, GPR183, GPR18, HNF1B, MIR2681, MIR4705, ITGBL1, JMY, KLF5, HOMER1, METTL21C, TPP2, ARHGEF28, SYNRG, ABHD13, RHBDL3, C17orf75, LINC00359,
ARGLU1-DT, EFNB2, ARGLU1, LINC00433, OXGR1, SOCS7, NALCN-AS1, LINC00443, IPO5, STK24, CCR7, FCHO2, SLC15A1, SPACA3, LINC00974, KRT13, KRT15, KRT19, KLHL11, ACLY, KLHL10, KRT16, KRT17, KRT42P, EIF1,
KRT37, KRT31, KRT36, LOC100505782, KRT32, KRT35, KRT38, SP6, SCRN2, LRRC46, OSBPL7, MRPL10, LINC00460, CDC6, RARA, MSL1, KRTAP16-1, KRTAP17-1, KRT33A, KRT33B, CERT1, SMARCE1, DAOA-AS1, DAOA, GPR180,
ING1, MIR4306, FKSG29, MIR623, UBAC2-AS1, UBAC2, ERCC5, METTL21EP, BIVM-ERCC5, FGF14-AS2, FGF14-IT1, IRX4, NDUFS6, MRPL36, MIR4277, LINC00353, BIVM, LRTM3, POGLUT2, TEX30, LIG4, LINC00343, LASP1NB, MIR5003, BHMT,
BHMT2, FBXO47, GPR179, MRPL45, ARHGAP23, NT5C3B, HAP1, GAST, ZNF876P, SLC10A2, PRECSIT, ANKRD10, ZNF141, ZNF721, PIGG, CLDN10-AS1, ARSB, JUP, P3H4, FKBP10, CLYBL, WIPF2, RAPGEFL1, NR1D1, CASC3,
PRR15L, PNPO, CDK5RAP3, COPZ2, MIR152, SP2, DCT, TGDS, LOC440434, SOX21, MIR548AS, IQGAP2, RNU6-53P, SLITRK5, MIR4500, MIR4500HG, MAP3K19, RAB3GAP1, HEXB, HS6ST3, GPC6-AS2, MIR4726, MIR4734, DMGDH, SPMAP1,
MIR4727, CWC25, LASP1, DOCK9, DZIP1, LRRC37A11P, UGGT2, EPOP, CLDN10, LOC728613, SRCIN1, NOTCH1, NAXD, CARS2, ATP5ME, MIR1203, SNX11, ZNF732, RAB20, ABCC4, NFE2L1, CBX1, CCNT2-AS1, ACMSD, CCNT2,
TNFSF13B, MYO16-AS1, SLC49A3, MYL5, PCGF2, SNORA21, RPL23, MLLT6, PIP4K2B, CISD3, PSMB3, LOC100131347, COL4A2-AS1, SDHAP3, KRT34, FARP1, COL4A2, DNAJC3, IRS2, PDE6B, CLPTM1L, MIR4457, LINC00559, SLC6A3, RSAD1,
ACSF2, CHAD, EPN3, CACNA1G-AS1, MYCBPAP, SPATA20, MYO16, COL4A1, DAZ1, RNU12, CYB5R3, LPCAT1, YWHAEP7, NALCN, GPC5-AS1, NALF1, POLDIP3, LRRC59, MRPL27, EME1, ZNF595, MIR4635, TM9SF2, LOC100506688, NKD2,
ASIC2, ARL5C, MIR622, BRCA1, LOC284080, HOXB4, HOXB5, MIR10A, ABCA11P, XYLT2, THRA, FGF14, SLC6A19, PDZD2, PLXDC1, TMEM163, DLX3, DLX4, ITGA3, HOXB1, HOXB2, HOXB3, PHOSPHO1, FLJ40194, GNGT2,
ABI3, YIPF5, HOXB6, HOXB-AS3, HOXB7, HOXB8, MIR196A1, HOXB9, PRAC2, PRAC1, HOXB13, MIR3185, TTLL6, CALCOCO2, GIP, ATP5MC1, UBE2Z, SNF8, IGF2BP1, TMEM92, B4GALNT2, MYO1D, SLC6A18, CSF3, MED24,
GOLPH3, LINC00410, STAC2, CACNB1, RPL19, PPP1R9B, SGCA, H1-9P, COL1A1, SAMD14, NGFR, PDK2, ZNF652, TERT, HMHB1, RRP7BP, GAS6-DT, GAS6, ZNF718, PHB1, NXPH3, RPS4Y2, MIR5197, EIF1AY, TTTY10,
NR3C1, GSDMA, PSMD3, LRRC3C, SWINGN, LINC00552, GRK1, TMEM255B, GAS6-AS1, ATP4B, CHAMP1, LINC00379, TTTY5, RBMY2FP, RBMY2EP, SPOP, TFDP1, ORMDL3, TTTY13, MIR20A, MIR19B1, MIR92A1, MIR17HG, MIR17, MIR19A,
MIR18A, MED1, FBXL20, SKAP1, DAZ2, GPC5, FLJ45513, KAT7, TAC4, SLC35B1, LINC00273, RYR2, SPACA7, SOX1, OR1G1, CDC16, UPF3A, GRTP1, LAMP1, CUL4A, DCUN1D2, SLC9D1, KCTD16, FAM117A, TUBGCP3,
OR1A2, OR1D5, GSDMB, KDM5D, TXLNGY, BCORP1, TTTY14, EFCAB9, UBTD2, SH3PXD2B, TEX29, MIR1253, MCF2L-AS1, ZNF594, SLC52A1, ATP11AUN, USP6, LOC100130950, SCIMP, OR1D2, ZNF232, ZFP3, OR1A1, OR1E2, OR3A1,
OR3A2, ADPRHL1, SPATA22, OR3A3, ASPA, OR1E1, OR3A4P, ARHGEF7, PROZ, F10, F7, HASPIN, PCID2, ITGAE, LOC100268168, RPL26L1, ERGIC1, SNORA74B, ATP6V0E1, CREBRF, BNIP1, STC2, NKX2-5, UTY, RAP1GAP2,
LOC285593, CAMTA2, INCA1, ENO3, SPAG7, KIF1C, CLUH, PAFAH1B1, OR1D4, TRPV3, RABEP1, TMSB4Y, CYB5D2, DUSP1, NEURL1B, BOD1, ARRB2, PSMB6, PLD2, GLTPD2, MED11, LOC728554, C17orf107, CHRNE, GP1BA,
RNF167, SLC25A11, PFN1, EMC6, TAX1BP3, P2RX5-TAX1BP3, P2RX5, NLGN4Y, NLGN4Y-AS1, METTL16, ANKFY1, SGSM2, RASA3, TSPY1, TSPY8, MNT, FAM197Y5, FAM197Y2, SHPK, TSPY3, TSPY4, USP9Y, UBE2G1, ATP2A3, DDX3Y,
TSR1, SNORD91B, SNORD91A, SRR, PELP1, ZPBP2, TRPV1, GYG2P1, ZZEF1, P2RX1, VMO1, ZMYND15, CXCL16, MINK1, INA, RPEL1, PCGF6, NT5C2, SMTNL2, GTF2H2, LOC647859, CTNS, FLJ16171, TYRP1, FBXW11,
TTTY20, PRKY, TM4SF5, NSG2, C5orf47, CPEB4, NCBP3, MYBBP1A, GGT6, TTTY15, HRH2, DRD1, SFXN1, CAMKK1, MIR4634, MSX2, AMELY, TBL1Y, SLC12A7, LURAP1L, HNRNPAB, PHYKPL, BNC2, ZNF354A, GMCL2,
SPNS2, CPLX2, DPH1, OVCA2, MIR132, MIR212, CLK4, HIC1, LOC284009, RBMY1A3P, TTTY16, TTTY12, RTN4RL1, AACSP1, ZFP2, TTTY18, ZNF454, TTTY11, GRM6, ZNF879, ZNF354C, CNNM2, RBMY3AP, ALOX15, PCDH11Y,
TTTY19, SPNS3, AS3MT, CYP17A1, NAIP, BORCS7-ASMT, BORCS7, KIAA1191, ARL10, CLTB, NOP16, HIGD2A, NHP2, RMND5B, PROP1, TAF5

Low copy number (905):
EXOC3L1 MIR4645 RRAD DYNC1LI2 CDH5 RIPOR1 CIAO2B CKLF-CMTM1 PEX14 PLEKHG4 KCTD19 CKLF SLC9A5 PDP2 CDH16 TK2 SERPINB6 SERPINB1 SERPINB9 LINC00920 MATCAP1 CA7 FAR2 NAE1 CES3
CMTM1 FHOD1 TMEM208 CMTM4 FBXL9P ZDHHC1 HSF4 CMTM3 CES4A AGRP SERPINB9P1 CMTM2 E2F4 NOL3 TPPP3 LRRC36 TERB1 ELMO3 MIR328 BEAN1 HSD11B2 FBXL8 DYNC1I1 WRNIP1 HUS1B
IRF4 SLC26A9 ATP6V0D1 CFH B3GNT9 TRADD FOXC1 CDH8 CES2 CBFB GMDS-DT LINC00922 LINC01600 CDH11 PHAF1 FOXQ1 FOXF2 MIR3680-2 MIR3680-1 EXOC2 BRD9 GINS1 ANK1 MYLK4 FASTKD3
MTRR PAK2 MIR4278 CEL CFAP90 MIR31 IFNE MIR4458 MIR4636 SHROOM4 PKM LOC442132 PARP6 DNAH5 GOLGA6L4 CIMIP6 MOXD1 MIR4458HG UBE2Q2P16 LINC01088 LOC285768 CCDC144BP FAM106A CD180 NDUFB2
NDUFB2-AS1 ADCK2 MKRN1 CFAP299 KDM7A-DT KDM7A PRSS37 MRPS33 GUSBP1 OR9A4 CLEC5A DENND2A SLC37A3 SSBP1 WEE2-AS1 WEE2 DENND11 CLEC2L FMC1 KLRG2 MIR4468 ZC3HAV1L TMEM213 IFT56 LUC7L2
LOC100129148 FMC1-LUC7L2 ZC3HAV1 TRIM24 AKR1D1 PODXL OR2F1 OR2F2 OR6B1 TAS2R3 TAS2R5 TAS2R4 SREK1IP1 SHISAL2B MIR490 TAS2R38 LINC01000 GMDS OR2A5 MOXD2P SVOPL AGK KIAA1549 CACNA1C FAM131B
ZYX TMEM139 CASP2 GSTK1 TAS2R40 CLCN1 SOFU1 KEL TRPV5 OR6W1P OR6V1 OR9A2 EPHB6 CENPK PPWD1 NLN RGS7BP TRIM23 TRAPPC13 MTPN LUZP6 ST7-AS1 ST7-OT3 ST7-OT4 WNT2
ASZ1 CAPZA2 SCD5 ANKRD7 OR2A14 OR2A25 OR2A12 OR2A2 RNU6-71P SLC12A9 TRIP6 EPHB4 SRRT UFSP1 MOSPD3 PCOLCE SPACDR NYAP1 MEPCE ZCWPW1 PPP1R35 ACTL6B PMS2P1 TSC22D4 TFR2
GIGYF1 GNB2 EPO PILRA PILRB POP7 UBN2 PRSS58 LOC642366 ISL1 ATP6V0A4 AKR1B1 SH2B2 RAB19 TAS2R60 TAS2R41 DIMT1 LOC100130880 CREB3L2 LOC93432 EPHA1 LOC728323 FLJ40288 FAM180A ARHGEF34P
OR2A7 TRPV6 LOC100303749 HTR1A SGTB ST7-AS2 CFTR LOC100289561 LOC440300 GOLGA2P7 MIR4285 SPDYE6 SPEN-AS1 UQCRHL CYREN TMEM140 CALD1 CTTNBP2 HYAL4 HYAL6P LMOD2 ASB15 UCK2 NDUFA5 TAS2R16
TMEM229A SPAM1 BPGM AKR1B10 AKR1B15 VGF SERPINE1 AP1S1 MIR4653 NAT16 CLDN15 MOGAT3 PLOD3 FIS1 ZNHIT1 TRIM56 MUC12 ACHE SAP25 PCOLCE-AS1 FBXO24 LRCH4 NECAP2 XKR8 ATP5IF1
DNAJC8 RPA2 SCARNA1 PPP1R8 THEMIS2 STX12 EYA3 STRA8 CROCCP3 WDR91 KIF2A ADAM5 MED18 HIPK2 SESN2 FEZF1-AS1 FEZF1 PTN LOC729506 STMP1 MUC17 CAV1 CAV2 LRRC70 NOBOX
AGBL3 ADAM3A SRARP WASL IQUB MIR183 RNA5SP244 MIR96 MIR182 UBE2H GARIN1A ATP6V1F KCP LOC100130705 SMKR1 NRF1 IRF5 CCDC136 OPN1SW CALU SLC35B4 SSMEM1 CPA2 KLHDC10 TMEM209
MESTIT1 MEST MIR335 CEP41 CPA1 CPA5 TSGA13 COPG2 MIR29B1 MIR29A ARMC10 KLF14 AGFG2 PARP8 MYL10 USP32P2 LOC154872 PELO SZRD1 WNT16 SRM EXOSC10 ANGPTL7 MTOR-AS1 MTOR
IFI6 DDI2 SLC25A34 FBLIM1 FGR PLEKHM2 PARP12 RNF148 RNF133 ERBIN TAS1R2 ALDH4A1 MIR4695 SLC13A1 SLC13A4 AGMAT TES RNF180 SDHB ATP13A2 DNAJC16 PADI6 SMIM15 CPLANE2 ARHGEF19
PADI4 HBP1 PRKAR2B DUS4L LAMB1 SLC26A4-AS1 CBLL1 DLD EPHA2 ZBTB17 RPL19P12 NAPEPLD CTRC CASP9 KLRC2 MYOM3 EFHD2 ZC3HC1 CPA4 NBL1 MIR378F PNRC2 SMO TSPAN33 HILPDA
LOC407835 TNPO3 TPI1P2 HSPB3 ING3 CPED1 FST SNX18 NDUFS4 FAM76A ITGA2 SMPDL3B TSPAN12 PTAFR RNF138P1 TARDBP MASP2 EMC1 IFNLR1 MRTO4 LOC100506730 LRRC17 MAD2L2 FBXO2 FBXO6
FBXO44 UBIAD1 DISP3 ADCY2 TMEM82 FAM43B PLA2G2D ESM1 MUL1 CAMK2N1 GZMA RNF186 CD164L2 GZMK LINC01141 HMGCL GALE LYPLA2 CNR2 FUCA1 OTUD3 GPR3 PLA2G2E UBXN10 PLA2G2C
PLA2G2F VWA5B1 DHX29 MIR449A MIR449C CCNO MCIDAS MIR449B GPX8 TBXAS1 CELA2B NIPAL3 GRHL3 SRRM1 KLHDC7A IMPDH1 PRRT4 RBM28 MGC27345 IFFO2 INSIG1 SYTL1 LOC644961 TMEM222 ORAI2
RPL21P28 LINC02903 CTAGE6 THAP5 DNAJB9 TMEM51-AS1 PIK3CG ARHGEF5 FBXO42 BCAP29 SREK1 PTPRZ1 HTR5A-AS1 PAXIP1-DT SPEN CCDC71L BRAF IL22RA1 PMPCB SLC26A5 PSMC2 CIROZ MDFIC SHH CNPY1
LEP DGKI FHAD1 MTREX MICOS10 GCC1 ARF5 PAX4 FSCN3 MICOS10-NBL1 LRRC4 SND1-IT1 SSPOP ZNF467 SRSF10 KRABD3 HNRNPR ZNF436 ZNF436-AS1 DNAJC2 STRIP2 POT1 UBR4 ZNF425 ZNF786
ZNF398 AHCYL2 PNPLA8 GPR37 MIR5687 TRIO SLC66A1 AKR7A2 AKR7A3 LOC284632 DRAXIN MIR5707 PRKRIP1 LOC100630923 FCN3 MAP3K6 HTR6 HP1BP3 SH2D5 CDA KIF17 MIR4632 RNU6-48P RPL11 ELOA
ID3 CFAP107 ELOA-AS1 AHDC1 ZBED10P PITHD1 LRRC61 PINK1 AADACL4 DHRS3 REPIN1 RARRES2 LINC00996 LOC728743 ZNF775 PLA2G2A ASAP3 WASF2 CDC20B GIMAP7 GIMAP8 NPPA NPPA-AS1 NPPB KIAA2013
GIMAP4 GIMAP2 TAS2R39 GIMAP1 GIMAP1-GIMAP5 GIMAP5 GIMAP6 CDH12 RCAN3AS RCAN3 STPG1 AASS PAXIP1-AS2 PAXIP1 WDTC1 MNX1 MNX1-AS1 MIR581 LGALS9C LHFPL3-AS2 LINC01004 ACTL8 LOC100288069 SLC9A1 KCNH2
SEMA5A ABCB8 ASIC3 TMEM176A TMEM176B PADI2 PRAMEF17 GPR22 SLC26A4 ZNF746 ZNF777 ZNF783 ZNF212 RCC2 PADI3 IPO11 PIP LHFPL3-AS1 LOC285889 RNF32-DT RNF32 HTR5A TMEM168 SMIM30 GPR85
LSMEM1 PRKAG2-AS1 TMUB1 PRAMEF16 GBX1 ASB10 EN2 FABP5P3 LINC01003 MIR593 MIR129-1 ZNF282 ZNF800 PLPP1 FLNC MIR3666 IL31RA DDX4 HTR1D TEX46 C7orf33 KMT2E-AS1 RINT1 EFCAB10 MIR595
METTL2B LINC00244 FBXL13 MIR3907 WDR86-AS1 CRYGN MTHFR AGTRAP RHEB AKR7L SLC44A5 EIF3IP1 CNOT4 WDR86 MIR671 SMARCD3 ABCF2 CHPF2 PRAMEF12 ACTR3C E2F2 AADACL3 DDOST MIR592 RUNX3
CLCN6 LOC391003 PRAMEF19 MIIP TNFRSF1B CELA2A ACTBL2 CADPS2 PRAMEF20 FASTK SELENON LOC646471 MTFR1L PAQR7 AUNIP ADAMTS6 UBE3C NOM1 CHRM2 ARHGEF10L LOC349160 ANKRD55 AOC1 COG5 LOC155060
SLC26A3 TMEM51 IFRD1 LMBR1 XRCC2 CDHR3 SYF2 C1QA EPHA8 ZBTB40 MIR4684 RSRP1 KMT2E CROCC LDLRAP1 IL6ST PDIA4 ZNF767P WNT4 ACTR3B LDLRAD2 TRNP1 TENT5B LINC03122 ST7
TNFRSF8 TPK1 NUB1 MIR3917 LOC100506801 STMN1 OPCML TCEA3 PLA2G5 CLIC4 SLC30A2 TRIM63 PDIK1L LAMB4 FAM110D ZNF593 CNKSR1 CATSPER4 SH3BGRL3 MIER3 CEP85 SETD9 ESYT2 CHCHD3 PADI1
LRGUK RAP1GAP ORC5 GPBP1 SYPL1 GALNT11 PDPN DPY19L2P2 AGAP3 MFAP2 CASZ1 C1QC MIR4253 MIR3115 KDM1A ATXN7L1 MIR153-2 LINC00339 EXTL1 LINC-PINT CDC42 KDF1 DNAJB6 NUP205 ALPL
EIF4G3 ZSWIM6 PAFAH2 TMCO4 PLOD1 MFN2 PAX7 NCMAP MACO1 DFFA SLC4A2 CWC27 CD52 UBXN11 MAP3K1 ERCC8 CDK5 SLC38A9 CAPZB PPP1R3A LSM8 MAN1C1 FOXP2 SND1 MIR1976
RPS6KA1 HMGN2 SFN NUDC CUL1 NAMPT CORT CENPS CENPS-CORT PGD ATG9B PIGV ZDHHC18 DYNC2I1 ACACA CRYBG2 LINC00689 ELOVL7 GARIN1B SRPK2 CFHR3 KCND2 ZNF277 CELA3B MDS2
ITGA1 DHDDS NR0B2 CUX1 GPN2 GPATCH3 FAM3C USP48 TMEM50A TBL1X MAMDC2 ZNF683 LIN28A EEA1 LRRC38 NBPF3 PXDNL EMB DEPDC1B SAMTOR PART1 RBP7 LRWD1 POLR2J MIR5090
ALKBH4 MIR4467 NMNAT1 LZIC CTNNBIP1 MIR548F4 ARID1A RABGAP1L PIK3CD-AS1 PIK3CD IGSF21 ARL15 MKLN1 GALNTL5 TFEC C1QB EPHB2 UBE4B LUZP1 MIR548AC KMT2C RBM33 ATP6V0E2 ZNF862 EZH2
LOC642423 MET ARHGEF35 SLC2A7 KIF1B CTAGE15 MIB2 FNDC10 SPATA21 ATP6V0E2-AS1 MAST4 MIR429 MIR200A MIR200B LINC01342 TAS1R3 CPTP DVL1 PUSL1 INTS11 MXRA8 LOC100506585 KLHL17 NCAPG2 HES4
PLEKHN1 PERM1 ISG15 NOC2L SAMD11
